endoplasmic reticulum mannose trimming
Candida albicans SC5314, Gene Ontology annotations

Any protein alpha-1,2-demannosylation that takes place in the endoplasmic reticulum quality control compartment (ERQC).

Identifier: GO:1904380
Synonyms: ER mannose trimming; ER protein alpha-1,2-demannosylation; protein alpha-1,2-demannosylation in endoplasmic reticulum; protein alpha-1,2-demannosylation in endoplasmic reticulum quality control compartment; protein alpha-1,2-demannosylation in ER; protein alpha-1,2-demannosylation in ER quality control compartment
Parent terms: is a protein alpha-1,2-demannosylation
Aspect: biological process
Evidence codes: IEA electronic annotation

Genes annotated directly (1):
- ROT2 (glucan 1,3-alpha-glucosidase ROT2): acts upstream of or within, IEA
